Organism: Mus musculus
Source: miRecords validated targets

Validated targets (2):
- p21: PMID 21285944
- Tgfbr2 (transforming growth factor, beta receptor II): PMID 21285944

microRNA: mmu-miR-106b
